pigment granule (GO:0048770)
Danio rerio, FishEnrichr library GO Cellular Component 2018

Set type: genes annotated to a Gene Ontology cellular component

Genes (12):
- tyrp1a (tyrosinase-related protein 1a)
- rab32a (RAB32a, member RAS oncogene family)
- rab38b (RAB38b, member of RAS oncogene family)
- tyrp1b (tyrosinase-related protein 1b)
- pmelb (premelanosome protein b)
- tyr (tyrosinase)
- rab27b (RAB27B, member RAS oncogene family)
- rab27a (RAB27A, member RAS oncogene family)
- zgc:162171 (zgc:162171)
- rab32b (RAB32b, member RAS oncogene family)
- rab38c (RAB38c, member of RAS oncogene family)
- dct (dopachrome tautomerase)
